Organism: Homo sapiens
Source: Alliance of Genome Resources disease annotations
Evidence codes: IEA electronic annotation

Associated genes (1):
- TGFBR2 (transforming growth factor beta receptor 2): implicated via orthology, IEA based on Tgfbr2 (Mmu)

Disease: cleft soft palate
A cleft palate that is characterized as a fissure type embryopathy that affects in varying degrees the soft palate.
Identifier: DOID:0110214
Synonyms: cleft velum; cleft velum palatinum
Parent terms: is a cleft palate
